Organism: Homo sapiens
Source: miEAA, miRTarBase mature

microRNAs (1):
hsa-miR-26b-5p

microRNA set: FRS3
